# GTEx Muscle 20-29 vs 40-49

Organism: Homo sapiens
Source: Enrichr library GTEx Aging Signatures 2021
Set type: genes differentially expressed between older and younger samples
Resource: https://gtexportal.org/

Up-regulated or higher (250):
ACTC1, ADAM12, ADCY8, ADGRB2, ADGRG4, ALDH3A1, AMY2A, ANGPT4, ANGPTL5, ANGPTL8, ANKRD1, ANKRD26P3, ARHGAP36, ASNSP1, BCAP31P1, BCAP31P2, C2, C6, CALHM1, CAPN8, CASP12, CATSPERT, CCDC160, CCDC178, CCL13,
CCL23, CCN5, CCNO, CCR3, CD109-AS1, CD40LG, CD70, CDH2, CDKN2A, CELA3A, CELA3B, CERKL, CFAP57, CHAD, CLPS, COL11A1, COL19A1, COMP, CPA1, CPA2, CPB1, CRIP3, CTRB2, CTRC, CYP26B1,
DEFB1, DMBT1, DNAH11, DPP4, DUXAP8, EDA2R, EFCAB7, ELAVL2, EPB41L3, FAM135B, FAM153CP, FAM180A, FAM180B, FAM184B, FAM225A, FAM30A, FCER2, FGF21, FNDC1, FST, GALNT17, GALNTL6, GDA, GDNF, GDPD4,
GJC3, GLIS1, GP2, GPR27, GPR37, GREM2, GRIA2, GRIK2, HCN1, HMGA2-AS1, HS6ST3, HSD52, HSFX1, HSPA8P13, HYAL4, IGSF1, IL1RAPL1, IL31RA, INS, IRX4, KCNC2, KCNJ3, KCTD8, KLB, KRTAP19-3,
LCN12, LCNL1, LEP, LGALS9C, LINC00184, LINC00589, LINC00664, LINC00839, LINC01013, LINC01133, LINC01305, LINC01484, LINC01485, LINC01497, LINC01695, LINC01844, LINC01914, LINC01993, LINC02097, LINC02099, LINC02110, LINC02119, LINC02139, LINC02232, LINC02384,
LINC02408, LINC02875, LMO3, LNCTAM34A, LOC100421173, LOC100506869, LOC100507403, LOC101928850, LOC101929470, LOC105371022, LOC105371730, LOC646112, LRP2, LRRC4C, LTK, LUM, M1AP, MAFTRR, MED12L, MFAP2, MIR34AHG, MKX, MNX1, MTND1P23, MUC7,
MYH8, MYMK, MYO16-AS1, NHLH2, NME9, NOTUM, NPSR1-AS1, NPTX1, NR0B2, NUP62CL, NWD1, OCA2, ONECUT2, OR10AD1, OSTN, OTOF, PAFAH1B2P2, PAK6-AS1, PCDH20, PCDHB17P, PCLO, PDLIM1P4, PGCKA1, PGR, PKHD1,
PLA2G1B, PLPP4, PNLIP, PNLIPRP1, PNLIPRP2, PNPLA3, PRG4, PRKG2, PRR32, PRSS1, PRSS2, PRUNE2, PSD2, PSMA8, PTCHD4, PURPL, RADX, RBM11, RHOXF1-AS1, RMI2, ROBO2, RPS15P5, RPSAP44, RYR3-DT, SAA1,
SAA2, SAA3P, SAA4, SACK1B, SALL1, SCAT8, SCIN, SCML4, SCN5A, SFRP2, SLC16A6, SLC25A48-AS1, SLC44A5, SLC47A2, SLC6A10P, SLC7A10, SLIT2, SNAP91, SOX3, SP5, SPAM1, SPATA18, SPOCK3, ST8SIA2, SUSD4,
SYCN, SYT14, TAC3, TDH-AS1, TEKT3, TGM5, TIMD4, TJP3, TM4SF19, TMEM105, TMEM119, TNFRSF11B, TNMD, TRAM1L1, TTC4P1, UBQLNL, UNC13C, USP6, VTCN1, VWC2L, XDH, XKRX, XPNPEP2, ZDHHC20P1, ZNF750

Down-regulated or lower (250):
APCDD1L-DT, RNASE2, H2BC8, STAC2, SIRPG, NMRK2, SIGLEC14, C10orf105, SOD2, RPL14P6, A1BG, TTTY14, OR7E46P, HSPA8P7, BARX2, FALEC, GCM1, LINC00200, CYP2S1, RPL23AP8, RNF17, BTBD3-AS1, CYP1A1, LYPD6B, DSCAM,
H2AC8, COL6A4P1, KCNF1, TRAPPC3L, PLEKHN1, KBTBD11-OT1, LGALS17A, S100A8, SLC29A4, OR7E155P, RPS3AP35, SPIRE1, PAQR9, KLK2, DCXR-DT, MT1H, ANKRD33B, UTY, SNAI3, C4orf54, CHKA-DT, RIMBP2, UBE2D1, SERPINB1, LINC00862,
LINC00520, RPS4Y1, INGX, OSBPL3, HACD1, FZD7, GJB5, PAQR9-AS1, ACP3, DMRT2, TRPA1, IL1RN, MAP1LC3C, FIGLA, MYH2, OR7E29P, GPA33, SNORA23, GLUL, CSTF3-DT, HCG23, MSC, ACTN3, CRTAM, NPPC,
IGF2BP3, SYNPR, FLVCR2-AS1, CNGB1, LINC00545, KRT83, CASC11, ACSBG2, FADS1, DAB1, WTAPP1, KIF5C, SOCS2-AS1, MAGI1-IT1, H3C6, NPR3, FBXO15, SOWAHB, LGI3, HOXC11, CFAP95, ISL2, TMC1, SLC35G5, KPRP,
FABP3, SIX2, FBLL1, KLRC3, EIF4EBP1, CA14, NPIPB15, RHOD, GSTA1, TUBA1C, MIR2052HG, ZNF536, ITGA8, KCNA7, CLIC6, CPVL, COL6A6, PITPNM1, KBTBD13, TXLNGY, HCG22, ZFY, LINC01954, LOC284379, RPSAP7,
TSPAN5, ZNF415, H2BC11, NEU4, DRC7, PERM1, RPRML, PAPPA, ST8SIA3, FZD9, CHP2, MT1M, OTX1, LOC101928731, CIMIP2C, EIF1AY, PTPN3, CDIPTOSP, KLK3, DAAM2, LOC101929552, KRT85, LOC105374438, SLC25A41, APOL4,
ADGRF2P, CXCL5, DYNLT4, LINC01235, ADM2, LINC01215, LINC02696, ULBP1, SETSIP, BZW1-AS1, RTL9, ACTG1P12, MMP3, REP15, SYT8, EDN3, MCEMP1, RPL9P18, UQCRB-AS1, ACTA1, PGBDF, NAV2-AS2, TNF, SLURP1, CLEC4F,
FCGR1BP, SPTA1, KBTBD11, FAM171A1, SPMIP5, MUC12, TMPRSS4, DMP1, LRRN4, GABRD, KLHL34, CRYM, LOC100996333, CXCL11, GAGE1, FA2H, OPRD1, SLC4A10, RNVU1-32, SHOX, IL1R2, ZBTB20-AS4, GABRG2, KIF25, CYP27C1,
DEFA6, A1BG-AS1, CATSPERB, KDM5D, MAPK6-DT, SULT1B1, NLGN4Y, MAP3K9-DT, SERPINA5, TMCC2, S100A12, MT1A, UGT8, BCAS1, CD177, WFDC21P, DLGAP2-AS1, LINC02611, BSG-AS1, ZNF816, S100A9, DDX3Y, FABP7, CATSPER1, CROCCP4,
KLHL38, PRR36, ASTN1, GREM1-AS1, USP9Y, MYLK4, CCK, ARG2, EIF3KP1, PTPRT, GLULP4, FGF16, GAS2L2, FXYD4, LRRC55, APOBEC3B, PDE6G, HPDL, KBTBD8, ABHD12B, RN7SL444P, GABRA6, XKR6, NRIP3, RIIAD1
